# Non-Compaction Cardiomyopathy

Organism: Homo sapiens
Source: Harmonizome dataset DisGeNET Gene-Disease Associations
Set type: disease
Association: gene-disease associations curated from genetic association studies
Measurement: genetic association by data aggregation from genome-wide association and other genetic association studies

Genes (9):
TET2, NKX2-5, MYH7, TAFAZZIN, ACTB, TET3, TPM1, HCN4, NONO

Link: https://www.disgenet.org/browser/0/1/0/C4324548
